Gene list: pneumoconiosis
Species: Homo sapiens
Database: Harmonizome dataset DISEASES Text-mining Gene-Disease Association Evidence Scores
Description: An interstitial lung disease that is caused by the inhalation of dust. (Human Disease Ontology, DOID_10316)
Set type: disease
Association: gene-disease associations from automated text-mining of biomedical literature
Measurement: association by text-mining

Genes (303):
FTH1, FTL, TF, HFE, TNF, SOD2, SEC14L3, TGFB1, CAT, ACE, FN1, UROD, CP, FASLG, MSLN, HLA-DPB1, IL1B, SEC23B, GPX5, GPX4, GPX1, CD4, TFRC, CD79A, RGS14,
MICA, ZBTB32, PRDX1, NLRP3, CYBRD1, MARCO, LANCL2, HAMP, ACRV1, MRPL13, ALB, SOD3, ALPG, ALPP, ALPL, CXCL8, MPO, SCGB1A1, ARPC3, EGR1, IL1RN, IL6, NT5C3A, CRP, IGF1,
GSTT1, GSTT4, HSPA1L, SFTPD, GSTM1, CCL2, ACO1, CDIPT, ADAP2, KIF18A, BANF1, POMC, MMD, IL1A, HEPH, JUN, ELANE, LYZ, FOXD3, TMX1, SERPINA1, GGT1, SUGP1, TP53, GUSB,
SIGLEC7, CASP8, HJV, HLA-DRB1, CARD17P, HP, HNRNPA3, GLB1, HPR, C1orf167, TIMP1, LRBA, ACO2, MMP12, ACP3, FCMR, YME1L1, TCERG1, DSG3, SMUG1, CLEC3B, PRTN3, SLC11A1, ELN, OGG1,
IL12B, TARS1, SLC39A14, GGT2P, CD5L, USP4, EGFR, IGKV1D-42, B2M, PTGS2, C3, SRR, RNASEH2A, FBXO44, OVGP1, DTNA, COL1A2, NDUFAB1, CASP3, SLC40A1, NFKBIA, SMAD7, UROS, FABP9, IL17F,
LRRC38, ARL6IP5, MS4A2, TPM4, TRIP10, HLA-A, GSTA3, PGM1, GSTA2, MMP13, PPT1, TTR, GSTA4, HAGH, KRT75, GSTA1, PAM, PTP4A1, CPM, PLEKHG5, SPP1, WRNIP1, GLO1, IGLV9-49, GPX3,
HMOX1, COL3A1, SUMO1, IGLV5-48, HLA-C, PIDD1, ISCU, TAB1, IL2RA, AURKAIP1, PTGER4, DUSP3, ENO2, TFR2, RASSF1, BNIP3L, DSG1, DLAT, IL18R1, CFD, MAPK7, ESPN, ALYREF, MINK1, CCL3,
CDKN2A, NT5E, LRG1, CHIT1, HLA-DPA1, CARD8, PDS5B, NLRC4, CFB, CTSE, SIX1, PER3, TFDP3, CPB2, HAS1, HLA-DMA, FOXP3, HGS, CTSA, PLA2G1B, CALB2, FCN2, KIF5A, MEFV, TSPO,
MRAP, MIR222, DGUOK, C5AR1, ADCY2, HLA-DRB4, PPP1R14A, RER1, HLA-DRB5, PDIA3, CCL15, GART, FXYD1, IL2, KMT2A, NAA10, HPGDS, CPOX, EFEMP1, DUSP6, ITGA2, TGFA, PATE1, RETNLB, KRT37,
ICAM3, SRRM1, WNT2, HLA-DQB3, KNG1, DPT, GC, ALAS1, CTSK, PCNA, SCARB2, XRCC1, CD69, CHIA, TGFB2, CD36, ALAS2, DNAH8, TNFRSF1A, MIR210, ATP7A, NCR1, MIR146A, CCL24, ODC1,
CD86, TNFRSF11A, CYP1A1, WIPF2, CTSD, SRPX2, TNFRSF6B, AIM2, KNTC1, ACOT13, SCARB1, CRLF1, CTSH, SLC11A2, CHI3L1, CLDN3, RAC3, IL9, TXNIP, RAC1, WDR11, HCRT, FGF2, PIGA, PTGDS,
MMP2, GAL, HSPA4, SELE, NFAT5, SRMS, ERN1, NF2, TOP1, PDGFB, SLC4A1, RACK1, EDA, NELFCD, ANXA5, PTCH1, CA8, CLDN4, IL7R, CD68, GSTP1, MAPK9, CSTB, EPB41, PIN1,
SFTPC, GAPDH, CTSS
